# abolished protein localization to nucleoplasm during cellular response to hydrogen peroxide

Organism: Schizosaccharomyces pombe
Source: PomBase single-locus phenotype annotations

A cell phenotype observed in the vegetative growth phase of the life cycle in which the localization of a protein to the nucleoplasm is abolished during a cellular response to hydrogen peroxide.

Genes whose perturbation gives this phenotype (1):
- clp1 (Cdc14 family protein phosphatase Clp1): clp1-6A3A (amino_acid_mutation, Not assayed or wild type, microscopy) PMID:22918952

Identifier: FYPO:0002534
Synonyms: abolished protein localisation to nucleoplasm during cellular response to hydrogen peroxide; abolished protein localization to nucleoplasm during cellular response to H2O2; abolished protein localization to nucleoplasm during cellular response to hydrogen peroxide during vegetative growth; protein localization to nucleoplasm abolished during cellular response to hydrogen peroxide
Parent terms: is a abolished protein localization to nucleoplasm; is a abnormal protein localization to nucleoplasm during cellular response to hydrogen peroxide
